Set: 20 insertions non-ref
Species: Homo sapiens
Database: Enrichr library Enrichr Users Contributed Lists 2020
Set type: gene lists contributed by users
Resource: https://maayanlab.cloud/Enrichr

Genes (17):
F13B, DPY19L2P2, CSMD1, SATB1, DPY19L2, FANK1, CHCHD3, SUSD4, HYDIN, DPY19L2P1, AIPL1, CSMD3, PKNOX2, OR5B3, TSHR, KPRP, PRIM2
